polyphosphate kinase activity
Schizosaccharomyces pombe, Gene Ontology annotations

Catalysis of the reaction: ATP + phosphate(n) = ADP + phosphate(n+1).

Identifier: GO:0008976
Synonyms: polyphosphate polymerase activity
Parent terms: is a kinase activity; is a phosphotransferase activity, phosphate group as acceptor
Aspect: molecular function
Evidence codes: IBA biological aspect of ancestor; IEA electronic annotation; ISO sequence orthology; ISS sequence or structural similarity

Genes annotated directly (2):
- vtc2 (polyphosphate synthetase): enables, IBA
- vtc4 (transporter chaperone complex subunit vtc4): enables, IEA; ISO; ISS; IBA
